ZNF680 (Homo sapiens): relations recorded in curated interaction databases

ZNF680 interacts with ARHGAP24 (BioGRID) [PMID 36168627]; H3C1 (BioGRID) [PMID 36089195]; H3C10 (BioGRID) [PMID 36089195]; H3C11 (BioGRID) [PMID 36089195]; H3C12 (BioGRID) [PMID 36089195]; H3C2 (BioGRID) [PMID 36089195]; H3C3 (BioGRID) [PMID 36089195]; H3C4 (BioGRID) [PMID 36089195]; H3C6 (BioGRID) [PMID 36089195]; H3C7 (BioGRID) [PMID 36089195]; H3C8 (BioGRID) [PMID 36089195].